Organism: Danio rerio
Source: FishEnrichr library GO Biological Process GeneRIF
Set type: genes linked to the term through PubMed papers that mention both

Genes (10):
cyp2aa9, prdx1, clcn2c, kcng4b, pth4, mcu, prl, vdac2, kcnb1, slc12a10.2

Set: anion homeostasis (GO:0055081)
